Disease: familial hemophagocytic lymphohistiocytosis 3
Species: Homo sapiens
Database: GenCC gene-disease validity submissions
Identifier: MONDO:0012146

Genes (1):
- UNC13D (unc-13 homolog D): definitive (autosomal recessive, Ambry Genetics); definitive (autosomal recessive, ClinGen) PMID:14622600 PMID:15548590; strong (autosomal recessive, Labcorp Genetics (formerly Invitae)) PMID:14622600 PMID:15632205; strong (autosomal recessive, Laboratory for Molecular Medicine); 1 more
